Gene set: fev
Organism: Homo sapiens
Source: Harmonizome dataset GeneRIF Biological Term Annotations
Set type: biological term
Association: gene-biological term associations from literature-supported statements describing functions of genes
Measurement: association by literature curation
FEV (ETS oncogene family). This gene belongs to the ETS transcription factor family. ETS family members have a highly conserved 85-amino acid ETS domain that binds purine-rich DNA sequences. The alanine-rich C-terminus of this gene indicates that it may act as a transcription repressor. This gene is exclusively expressed in neurons of the central serotonin (5-HT) system, a system implicated in the pathogeny of such psychiatric diseases as depression, anxiety, and eating disorders. In some types of Ewing tumors, this gene is fused to the Ewing sarcoma (EWS) gene following chromosome translocations. [provided by RefSeq, Jul 2008] (NCBI Entrez Gene Database, 54738)

Genes (3):
- SOD3 (superoxide dismutase 3)
- IREB2 (iron responsive element binding protein 2)
- FEV (FEV transcription factor, ETS family member)
